RCM1
Homo sapiens, Harmonizome dataset CCLE Cell Line Gene Mutation Profiles

Set type: cell line
Association: gene-cell line associations by mutation of gene in cell line
Measurement: gene mutation by hybrid capture sequencing

Genes (111):
- ABCA3 (ATP binding cassette subfamily A member 3)
- ACVR1C (activin A receptor type 1C)
- ADAM28 (ADAM metallopeptidase domain 28)
- ADGRG4 (adhesion G protein-coupled receptor G4)
- AKAP12 (A-kinase anchoring protein 12)
- AKAP6 (A-kinase anchoring protein 6)
- ALPK2 (alpha kinase 2)
- ALS2 (alsin Rho guanine nucleotide exchange factor ALS2)
- ANAPC5 (anaphase promoting complex subunit 5)
- APC (APC regulator of Wnt signaling pathway)
- AR (androgen receptor)
- ARHGEF12 (Rho guanine nucleotide exchange factor 12)
- BGLAP (bone gamma-carboxyglutamate protein)
- BOK (BCL2 family apoptosis regulator BOK)
- BRD4 (bromodomain containing 4)
- BUB1B (BUB1 mitotic checkpoint serine/threonine kinase B)
- CACNB2 (calcium voltage-gated channel auxiliary subunit beta 2)
- CAMK2A (calcium/calmodulin dependent protein kinase II alpha)
- CATSPERB (catsper channel auxiliary subunit beta)
- CEP43 (centrosomal protein 43)
- CHUK (component of inhibitor of nuclear factor kappa B kinase complex)
- CLTCL1 (clathrin heavy chain like 1)
- CREB3L2 (cAMP responsive element binding protein 3 like 2)
- CYLD (CYLD lysine 63 deubiquitinase)
- DACH1 (dachshund family transcription factor 1)
- DST (dystonin)
- EIF2AK3 (eukaryotic translation initiation factor 2 alpha kinase 3)
- EIF4EBP1 (eukaryotic translation initiation factor 4E binding protein 1)
- EP300 (EP300 lysine acetyltransferase)
- EPHA6 (EPH receptor A6)
- EPHB1 (EPH receptor B1)
- ETV1 (ETS variant transcription factor 1)
- ETV6 (ETS variant transcription factor 6)
- FANCA (FA complementation group A)
- FBXW7 (F-box and WD repeat domain containing 7)
- FGFR3 (fibroblast growth factor receptor 3)
- FLI1 (Fli-1 proto-oncogene, ETS transcription factor)
- FMN2 (formin 2)
- FN1 (fibronectin 1)
- GLI3 (GLI family zinc finger 3)
- GRIA3 (glutamate ionotropic receptor AMPA type subunit 3)
- GUCY2C (guanylate cyclase 2C)
- HIF1A (hypoxia inducible factor 1 subunit alpha)
- HNF1A (HNF1 homeobox A)
- HSP90B1 (heat shock protein 90 beta family member 1)
- ILK (integrin linked kinase)
- ITGAV (integrin subunit alpha V)
- ITGB1 (integrin subunit beta 1)
- ITPR1 (inositol 1,4,5-trisphosphate receptor type 1)
- ITPR2 (inositol 1,4,5-trisphosphate receptor type 2)
- KAT6B (lysine acetyltransferase 6B)
- KRAS (KRas proto-oncogene, GTPase)
- LMNB1 (lamin B1)
- LRP6 (LDL receptor related protein 6)
- LRRC7 (leucine rich repeat containing 7)
- MAML2 (mastermind like transcriptional coactivator 2)
- MAML3 (mastermind like transcriptional coactivator 3)
- MAP2K1 (mitogen-activated protein kinase kinase 1)
- MAP3K1 (mitogen-activated protein kinase kinase kinase 1)
- MAP3K14 (mitogen-activated protein kinase kinase kinase 14)
- MAP3K4 (mitogen-activated protein kinase kinase kinase 4)
- MAPKBP1 (mitogen-activated protein kinase binding protein 1)
- MCL1 (MCL1 apoptosis regulator, BCL2 family member)
- MITF (melanocyte inducing transcription factor)
- MRE11 (MRE11 double strand break repair nuclease)
- MSH3 (mutS homolog 3)
- MSH5 (mutS homolog 5)
- NAV3 (neuron navigator 3)
- NCAM1 (neural cell adhesion molecule 1)
- NEXMIF (neurite extension and migration factor)
- NFIA (nuclear factor I A)
- NPAP1 (nuclear pore associated protein 1)
- NPM1 (nucleophosmin 1)
- NPR1 (natriuretic peptide receptor 1)
- NPRL2 (NPR2 like, GATOR1 complex subunit)
- NR1H2 (nuclear receptor subfamily 1 group H member 2)
- NSD1 (nuclear receptor binding SET domain protein 1)
- NUAK1 (NUAK family kinase 1)
- PAX3 (paired box 3)
- PGGT1B (protein geranylgeranyltransferase type I subunit beta)
- PIK3C2G (phosphatidylinositol-4-phosphate 3-kinase catalytic subunit type 2 gamma)
- PREX2 (phosphatidylinositol-3,4,5-trisphosphate dependent Rac exchange factor 2)
- PRKDC (protein kinase, DNA-activated, catalytic subunit)
- PTCH2 (patched 2)
- RAPGEF2 (Rap guanine nucleotide exchange factor 2)
- RECQL4 (RecQ like helicase 4)
- RPS6KA5 (ribosomal protein S6 kinase A5)
- RPS6KL1 (ribosomal protein S6 kinase like 1)
- RPTOR (regulatory associated protein of MTOR complex 1)
- SACS (sacsin molecular chaperone)
- SLC45A3 (solute carrier family 45 member 3)
- SMAD4 (SMAD family member 4)
- SNX19 (sorting nexin 19)
- SRPK1 (SRSF protein kinase 1)
- STK31 (serine/threonine kinase 31)
- STKLD1 (serine/threonine kinase like domain containing 1)
- TEC (tec protein tyrosine kinase)
- TGFB2 (transforming growth factor beta 2)
- TIAM1 (TIAM Rac1 associated GEF 1)
- TLK1 (tousled like kinase 1)
- TMEM123 (transmembrane protein 123)
- TNFSF10 (TNF superfamily member 10)
- TP53 (tumor protein p53)
- TP63 (tumor protein p63)
- TRIO (trio Rho guanine nucleotide exchange factor)
- TRPS1 (transcriptional repressor GATA binding 1)
- TTK (TTK protein kinase)
- TTN (titin)
- URB2 (URB2 ribosome biogenesis homolog)
- VEGFC (vascular endothelial growth factor C)
- WNK4 (WNK lysine deficient protein kinase 4)
